Gene list: pc4
Organism: Homo sapiens
Source: Harmonizome dataset GeneRIF Biological Term Annotations
Set type: biological term
Association: gene-biological term associations from literature-supported statements describing functions of genes
Measurement: association by literature curation

Genes (11):
- GTF2H4 (general transcription factor IIH subunit 4)
- IFRD1 (interferon related developmental regulator 1)
- IFRD2 (interferon related developmental regulator 2)
- LHCGR (luteinizing hormone/choriogonadotropin receptor)
- PCSK4 (proprotein convertase subtilisin/kexin type 4)
- PSIP1 (PC4 and SRSF1 interacting protein 1)
- RCOR1 (REST corepressor 1)
- REST (RE1 silencing transcription factor)
- SP1 (Sp1 transcription factor)
- SUB1 (SUB1 regulator of transcription)
- TP53 (tumor protein p53)
